Organism: Gallus gallus
Source: Gene Ontology annotations
Aspect: biological process
Evidence codes: IEA electronic annotation

Genes annotated directly (3):
- SIGIRR (single Ig and TIR domain containing): involved in, IEA
- SORL1 (sortilin related receptor 1): involved in, IEA
- PTPRC (protein tyrosine phosphatase, receptor type C): involved in, IEA

Further genes annotated to more specific terms (32):
MUL1 ROBO1 SAMHD1 RFFL CCDC3 SLIT2 OTUD4 USP25 NLRC5 GPR182 A0A8V0ZF08 STAP1 TTLL12 METTL3 GAS6 SLIT3 GIGYF2 PTPN2 A0A8V0ZUP5 CACTIN STAT2 TRAIP CNOT7 EIF4E2 OTOP1
YTHDF3 ADIPOQ TAX1BP1 YTHDF2 APOA1 BIRC8 SH2B3

GO term: negative regulation of cytokine-mediated signaling pathway
Any process that stops, prevents, or reduces the frequency, rate or extent of the cytokine mediated signaling pathway.
Identifier: GO:0001960
Synonyms: down regulation of cytokine mediated signaling pathway; down-regulation of cytokine mediated signaling pathway; downregulation of cytokine mediated signaling pathway; negative regulation of cytokine and chemokine mediated signaling pathway; negative regulation of cytokine mediated signaling pathway; negative regulation of cytokine mediated signalling pathway
Parent terms: is a regulation of cytokine-mediated signaling pathway; is a negative regulation of signal transduction; is a negative regulation of response to cytokine stimulus
Regulates: negatively regulates cytokine-mediated signaling pathway
Child terms with annotated genes: negative regulation of tumor necrosis factor-mediated signaling pathway (8); negative regulation of type II interferon-mediated signaling pathway (4); negative regulation of type I interferon-mediated signaling pathway (13); negative regulation of chemokine-mediated signaling pathway (5); negative regulation of Kit signaling pathway (1); negative regulation of interleukin-2-mediated signaling pathway (1); negative regulation of interleukin-4-mediated signaling pathway (1); negative regulation of macrophage colony-stimulating factor signaling pathway (1); negative regulation of interleukin-17-mediated signaling pathway (1); negative regulation of interleukin-1-mediated signaling pathway (3)
